# Leiomyoma

Organism: Homo sapiens
Source: miEAA, MNDR precursor

microRNAs (548):
hsa-let-7a-1, hsa-let-7a-2, hsa-let-7a-3, hsa-let-7b, hsa-let-7c, hsa-let-7d, hsa-let-7e, hsa-let-7f-1, hsa-let-7f-2, hsa-let-7g, hsa-let-7i, hsa-mir-1-1, hsa-mir-1-2, hsa-mir-100, hsa-mir-101-1, hsa-mir-101-2, hsa-mir-103a-1, hsa-mir-103a-2, hsa-mir-103b-1, hsa-mir-103b-2, hsa-mir-105-1, hsa-mir-105-2, hsa-mir-106a, hsa-mir-106b, hsa-mir-107,
hsa-mir-10a, hsa-mir-10b, hsa-mir-1179, hsa-mir-1180, hsa-mir-1181, hsa-mir-1183, hsa-mir-1202, hsa-mir-1207, hsa-mir-122, hsa-mir-1224, hsa-mir-1227, hsa-mir-1228, hsa-mir-1229, hsa-mir-1231, hsa-mir-1233-1, hsa-mir-1233-2, hsa-mir-1234, hsa-mir-1236, hsa-mir-124-1, hsa-mir-124-2, hsa-mir-124-3, hsa-mir-1245a, hsa-mir-1245b, hsa-mir-1246, hsa-mir-1247,
hsa-mir-1249, hsa-mir-1256, hsa-mir-1258, hsa-mir-125a, hsa-mir-125b-1, hsa-mir-125b-2, hsa-mir-126, hsa-mir-1260a, hsa-mir-1266, hsa-mir-127, hsa-mir-1271, hsa-mir-1273c, hsa-mir-1275, hsa-mir-128-1, hsa-mir-128-2, hsa-mir-1285-1, hsa-mir-1285-2, hsa-mir-1286, hsa-mir-1287, hsa-mir-129-1, hsa-mir-129-2, hsa-mir-1290, hsa-mir-1293, hsa-mir-1296, hsa-mir-1297,
hsa-mir-1299, hsa-mir-1301, hsa-mir-1302-1, hsa-mir-1302-2, hsa-mir-1302-3, hsa-mir-1302-4, hsa-mir-1302-5, hsa-mir-1302-6, hsa-mir-1302-7, hsa-mir-1302-8, hsa-mir-1303, hsa-mir-1305, hsa-mir-130a, hsa-mir-130b, hsa-mir-132, hsa-mir-1322, hsa-mir-1323, hsa-mir-133a-1, hsa-mir-133a-2, hsa-mir-133b, hsa-mir-134, hsa-mir-135a-1, hsa-mir-135a-2, hsa-mir-135b, hsa-mir-136,
hsa-mir-137, hsa-mir-138-1, hsa-mir-138-2, hsa-mir-139, hsa-mir-140, hsa-mir-141, hsa-mir-142, hsa-mir-143, hsa-mir-144, hsa-mir-145, hsa-mir-1469, hsa-mir-146a, hsa-mir-146b, hsa-mir-1471, hsa-mir-147a, hsa-mir-147b, hsa-mir-148a, hsa-mir-148b, hsa-mir-149, hsa-mir-150, hsa-mir-151a, hsa-mir-151b, hsa-mir-152, hsa-mir-153-1, hsa-mir-153-2,
hsa-mir-154, hsa-mir-155, hsa-mir-15a, hsa-mir-15b, hsa-mir-16-1, hsa-mir-16-2, hsa-mir-17, hsa-mir-181a-1, hsa-mir-181a-2, hsa-mir-181b-1, hsa-mir-181b-2, hsa-mir-181c, hsa-mir-181d, hsa-mir-182, hsa-mir-1827, hsa-mir-183, hsa-mir-184, hsa-mir-185, hsa-mir-186, hsa-mir-187, hsa-mir-188, hsa-mir-18a, hsa-mir-18b, hsa-mir-1909, hsa-mir-190a,
hsa-mir-190b, hsa-mir-191, hsa-mir-1915, hsa-mir-192, hsa-mir-193a, hsa-mir-193b, hsa-mir-194-1, hsa-mir-194-2, hsa-mir-195, hsa-mir-196a-1, hsa-mir-196a-2, hsa-mir-196b, hsa-mir-197, hsa-mir-198, hsa-mir-199a-1, hsa-mir-199a-2, hsa-mir-199b, hsa-mir-19a, hsa-mir-19b-1, hsa-mir-19b-2, hsa-mir-200a, hsa-mir-200b, hsa-mir-200c, hsa-mir-202, hsa-mir-203a,
hsa-mir-204, hsa-mir-205, hsa-mir-206, hsa-mir-208a, hsa-mir-208b, hsa-mir-20a, hsa-mir-20b, hsa-mir-21, hsa-mir-210, hsa-mir-211, hsa-mir-2110, hsa-mir-212, hsa-mir-214, hsa-mir-215, hsa-mir-216a, hsa-mir-216b, hsa-mir-217, hsa-mir-218-1, hsa-mir-218-2, hsa-mir-22, hsa-mir-221, hsa-mir-222, hsa-mir-223, hsa-mir-224, hsa-mir-2355,
hsa-mir-23a, hsa-mir-23b, hsa-mir-24-1, hsa-mir-24-2, hsa-mir-25, hsa-mir-26a-1, hsa-mir-26a-2, hsa-mir-26b, hsa-mir-27a, hsa-mir-27b, hsa-mir-28, hsa-mir-2861, hsa-mir-296, hsa-mir-297, hsa-mir-298, hsa-mir-299, hsa-mir-29a, hsa-mir-29b-1, hsa-mir-29b-2, hsa-mir-29c, hsa-mir-300, hsa-mir-301a, hsa-mir-301b, hsa-mir-302a, hsa-mir-302b,
hsa-mir-302c, hsa-mir-302d, hsa-mir-302e, hsa-mir-302f, hsa-mir-30a, hsa-mir-30b, hsa-mir-30c-1, hsa-mir-30c-2, hsa-mir-30d, hsa-mir-30e, hsa-mir-31, hsa-mir-3130-1, hsa-mir-3130-2, hsa-mir-3148, hsa-mir-3151, hsa-mir-3163, hsa-mir-3179-1, hsa-mir-3179-2, hsa-mir-3179-3, hsa-mir-3186, hsa-mir-3196, hsa-mir-32, hsa-mir-320a, hsa-mir-320b-1, hsa-mir-320b-2,
hsa-mir-320c-1, hsa-mir-320c-2, hsa-mir-320d-1, hsa-mir-320d-2, hsa-mir-320e, hsa-mir-323b, hsa-mir-324, hsa-mir-325, hsa-mir-326, hsa-mir-328, hsa-mir-329-1, hsa-mir-329-2, hsa-mir-330, hsa-mir-331, hsa-mir-335, hsa-mir-337, hsa-mir-338, hsa-mir-339, hsa-mir-33a, hsa-mir-33b, hsa-mir-340, hsa-mir-342, hsa-mir-345, hsa-mir-346, hsa-mir-34a,
hsa-mir-34b, hsa-mir-34c, hsa-mir-361, hsa-mir-362, hsa-mir-363, hsa-mir-365a, hsa-mir-365b, hsa-mir-367, hsa-mir-369, hsa-mir-370, hsa-mir-371a, hsa-mir-372, hsa-mir-373, hsa-mir-374a, hsa-mir-374b, hsa-mir-376a-1, hsa-mir-376a-2, hsa-mir-376b, hsa-mir-376c, hsa-mir-377, hsa-mir-378a, hsa-mir-378b, hsa-mir-378c, hsa-mir-378d-1, hsa-mir-378d-2,
hsa-mir-378e, hsa-mir-378f, hsa-mir-378g, hsa-mir-378h, hsa-mir-378i, hsa-mir-379, hsa-mir-381, hsa-mir-382, hsa-mir-383, hsa-mir-384, hsa-mir-3940, hsa-mir-409, hsa-mir-410, hsa-mir-411, hsa-mir-412, hsa-mir-421, hsa-mir-422a, hsa-mir-423, hsa-mir-424, hsa-mir-425, hsa-mir-4257, hsa-mir-429, hsa-mir-4306, hsa-mir-431, hsa-mir-432,
hsa-mir-433, hsa-mir-448, hsa-mir-449a, hsa-mir-449b, hsa-mir-449c, hsa-mir-450a-1, hsa-mir-450a-2, hsa-mir-450b, hsa-mir-451a, hsa-mir-451b, hsa-mir-452, hsa-mir-454, hsa-mir-455, hsa-mir-483, hsa-mir-484, hsa-mir-485, hsa-mir-486-1, hsa-mir-487a, hsa-mir-487b, hsa-mir-488, hsa-mir-489, hsa-mir-490, hsa-mir-491, hsa-mir-492, hsa-mir-493,
hsa-mir-494, hsa-mir-495, hsa-mir-497, hsa-mir-498, hsa-mir-499a, hsa-mir-499b, hsa-mir-500b, hsa-mir-501, hsa-mir-502, hsa-mir-503, hsa-mir-504, hsa-mir-505, hsa-mir-506, hsa-mir-507, hsa-mir-508, hsa-mir-509-1, hsa-mir-509-2, hsa-mir-509-3, hsa-mir-510, hsa-mir-511, hsa-mir-512-1, hsa-mir-512-2, hsa-mir-513a-1, hsa-mir-513a-2, hsa-mir-513b,
hsa-mir-513c, hsa-mir-514a-1, hsa-mir-514a-2, hsa-mir-514a-3, hsa-mir-515-1, hsa-mir-515-2, hsa-mir-516a-1, hsa-mir-516a-2, hsa-mir-516b-1, hsa-mir-516b-2, hsa-mir-517a, hsa-mir-517b, hsa-mir-517c, hsa-mir-518a-1, hsa-mir-518a-2, hsa-mir-518b, hsa-mir-518c, hsa-mir-518e, hsa-mir-518f, hsa-mir-519a-1, hsa-mir-519a-2, hsa-mir-519b, hsa-mir-519c, hsa-mir-519d, hsa-mir-519e,
hsa-mir-520a, hsa-mir-520b, hsa-mir-520c, hsa-mir-520d, hsa-mir-520e, hsa-mir-520f, hsa-mir-520g, hsa-mir-520h, hsa-mir-521-1, hsa-mir-521-2, hsa-mir-522, hsa-mir-523, hsa-mir-524, hsa-mir-525, hsa-mir-526a-1, hsa-mir-526a-2, hsa-mir-526b, hsa-mir-527, hsa-mir-532, hsa-mir-539, hsa-mir-542, hsa-mir-544a, hsa-mir-544b, hsa-mir-545, hsa-mir-548a-1,
hsa-mir-548a-2, hsa-mir-548a-3, hsa-mir-548b, hsa-mir-548c, hsa-mir-548d-1, hsa-mir-548d-2, hsa-mir-550a-1, hsa-mir-550a-2, hsa-mir-550a-3, hsa-mir-550b-1, hsa-mir-550b-2, hsa-mir-551a, hsa-mir-552, hsa-mir-557, hsa-mir-561, hsa-mir-564, hsa-mir-567, hsa-mir-569, hsa-mir-570, hsa-mir-571, hsa-mir-572, hsa-mir-574, hsa-mir-575, hsa-mir-577, hsa-mir-582,
hsa-mir-583, hsa-mir-584, hsa-mir-589, hsa-mir-590, hsa-mir-591, hsa-mir-592, hsa-mir-593, hsa-mir-595, hsa-mir-596, hsa-mir-598, hsa-mir-599, hsa-mir-600, hsa-mir-601, hsa-mir-602, hsa-mir-603, hsa-mir-605, hsa-mir-608, hsa-mir-610, hsa-mir-611, hsa-mir-612, hsa-mir-614, hsa-mir-615, hsa-mir-616, hsa-mir-617, hsa-mir-619,
hsa-mir-621, hsa-mir-622, hsa-mir-624, hsa-mir-625, hsa-mir-627, hsa-mir-628, hsa-mir-629, hsa-mir-630, hsa-mir-632, hsa-mir-633, hsa-mir-635, hsa-mir-636, hsa-mir-637, hsa-mir-638, hsa-mir-640, hsa-mir-641, hsa-mir-642a, hsa-mir-642b, hsa-mir-646, hsa-mir-647, hsa-mir-648, hsa-mir-650, hsa-mir-652, hsa-mir-654, hsa-mir-655,
hsa-mir-657, hsa-mir-658, hsa-mir-659, hsa-mir-660, hsa-mir-661, hsa-mir-662, hsa-mir-663a, hsa-mir-663b, hsa-mir-668, hsa-mir-671, hsa-mir-675, hsa-mir-7-1, hsa-mir-7-2, hsa-mir-7-3, hsa-mir-708, hsa-mir-711, hsa-mir-718, hsa-mir-744, hsa-mir-758, hsa-mir-760, hsa-mir-765, hsa-mir-766, hsa-mir-767, hsa-mir-769, hsa-mir-873,
hsa-mir-874, hsa-mir-885, hsa-mir-9-1, hsa-mir-9-2, hsa-mir-9-3, hsa-mir-922, hsa-mir-92a-1, hsa-mir-92a-2, hsa-mir-92b, hsa-mir-93, hsa-mir-933, hsa-mir-935, hsa-mir-938, hsa-mir-941-1, hsa-mir-941-3, hsa-mir-941-4, hsa-mir-942, hsa-mir-944, hsa-mir-95, hsa-mir-96, hsa-mir-98, hsa-mir-99a, hsa-mir-99b
